# HCC1419

Organism: Homo sapiens
Source: Harmonizome dataset COSMIC Cell Line Gene Mutation Profiles
Set type: cell line
Association: gene-cell line associations by mutation of gene in cell line
Measurement: gene mutation by data aggregation

disease: primary ductal carcinoma (Cell Line Ontology, CLO_0003636)

Genes (481):
A2M, ABCA6, ABCA8, ABCB10, ABCD3, ACACB, ACAD10, ACADL, ACLY, ACP1, ACSM2A, ADAM28, ADAMTS18, ADAMTS7, ADAMTSL2, ADAR, ADAT1, ADCY10, ADCY9, ADGB, ADGRB2, ADGRG6, AGFG1, AHNAK, AHNAK2,
AKAP11, AKAP13, AKR1C2, ALDH3A1, ALOX12, AMBRA1, ANGPTL4, ANKRD17, ANKRD30B, ANKRD36C, ANO2, ANO3, ANO7, AP2A2, APC2, APOBR, ARAP2, ARAP3, AREG, ARHGAP40, ARHGEF11, ARHGEF38, ARID3A, ARID5B, ARIH1,
ASS1, ATP10D, ATP13A4, ATP6V0D2, ATP6V1B1, AXL, B4GALT3, BABAM1, BAHCC1, BLTP1, BPIFC, BSN, BTN2A1, BTN3A1, BTNL9, CA13, CABS1, CACNG3, CAD, CADM3, CAMK2D, CAPRIN2, CCDC141, CCDC191, CCDC8,
CCDC9, CCNDBP1, CD163, CD46, CDC45, CDCA2, CDH23, CDH26, CDK12, CDKAL1, CEP290, CHD5, CIRSR, CLIC5, CLIP2, CLSPN, CMAHP, CMYA5, CNTF, COG3, COL5A1, COMT, CPSF1, CPT1C, CPZ,
CRB1, CRYBG2, CRYM, CST5, CTTN, CUBN, CUX2, CYP17A1, CYP4F12, DAP3, DCAF12, DCAF13, DCAF17, DCAF6, DCP1A, DCST2, DDC, DEFB134, DENND5A, DEPDC5, DIPK1B, DMBT1, DNAH11, DNAJA1, DNAJC8,
DPP3, DSC3, DSEL, DYNC1I1, EBF1, EEF2KMT, EFCAB5, EFHB, EIF3D, EIF4G3, EIF5B, ELAVL3, EMILIN3, ENPP4, EPB41L1, EPPK1, EPS8, ERC1, F13A1, F5, FAM78A, FANCD2, FBN1, FBXO27, FBXO41,
FBXW10, FCGBP, FHOD1, FLG, FN1, FOLH1B, FOXK2, FPGT, FPR1, FUCA1, GABRG1, GALNT16, GALR1, GAS2L3, GATA2, GBF1, GBP3, GDF5, GLB1L3, GLI1, GLT8D2, GNA11, GOLGA3, GOLGA8IP, GOLM1,
GP2, GPR108, GPR146, GPR3, GPR82, GREB1, GTF3C1, H4C2, HCAR1, HCN1, HEATR6, HECW1, HEPHL1, HIPK2, HLA-A, HLA-C, HLA-DQB1, HPDL, HPS1, HRAS, HSP90AA1, HSPA6, HSPB8, HTR3C, HUS1B,
IFNA17, IL17RA, IL1RAPL1, IL26, INO80E, INTS1, INTS3, ITM2C, ITPRID2, ITSN1, IVD, JAK3, JARID2, JMJD7-PLA2G4B, JOSD2, KANSL1, KAZN, KCNE1, KCNJ14, KCNN2, KIAA1210, KIF23, KIF9, KIR2DL4, KRT73,
KRTAP13-4, LIN28A, LIPH, LYZL4, MADD, MAN2B2, MAP1A, MAP2, MAP3K2, MAP3K5, MAPK8IP3, MAPRE3, MARVELD2, MCC, MDN1, MED10, METTL2B, MFSD12, MIB1, MLXIP, MPP3, MRGPRG, MRI1, MRPL45, MRPS30,
MTIF3, MTUS1, MUC17, MUC4, MX2, MYCBP2, MYLK2, MYO7B, MYOM2, NAMPT, NBEAL2, NCKAP5L, NCOR2, NEB, NEDD4L, NEMF, NLRP14, NLRP7, NOD1, NPEPPS, NR3C2, NRAP, NRF1, NUP205, NUP210L,
NWD2, OAZ2, OR2M3, OR8H1, OSBPL5, OTOA, OXER1, P2RY6, P3H2, PAG1, PALM2AKAP2, PANK4, PASK, PCDH11X, PCDH9, PCDHA4, PCDHB4, PDE1C, PER1, PGAP6, PI4KA, PIEZO2, PIGK, PIGT, PISD,
PKP4, PLEKHG3, PLEKHG4B, PLEKHH2, PLIN3, PLIN4, PLS1, PNMA2, POGLUT3, POLQ, POU2F1, PPARGC1A, PPM1H, PPP1R26, PRAMEF1, PRB2, PRCC, PRKACB, PRRC2A, PRSS37, PSD, PSG4, PTPN22, PTPRD, PTPRQ,
PWWP2B, R3HDM2, RAB11B, RAB4B, RABGAP1L, RABL2B, RAG1, RANBP3, RASD2, RB1, RBAK, RBM25, RGPD3, RHOB, RMDN2, RNF150, RNF40, RNLS, RP1, RPE65, RPRD1A, RTL1, RTTN, RXFP2, RYR1,
RYR2, SCAMP3, SCN11A, SDR42E2, SEC14L1, SEMA3G, SETD1A, SH3BP1, SIPA1L3, SLC12A3, SLC16A10, SLC16A12, SLC17A2, SLC17A4, SLC25A47, SLC25A53, SLC26A8, SLC34A1, SLC43A3, SLC45A3, SLC45A4, SLC4A5, SLITRK5, SMC6, SMO,
SMOC2, SMPD4, SND1, SNX6, SNX8, SOX8, SP140L, SPATA31A6, SPATA31D1, SPATA31D4, SPN, SRPRA, SSTR3, SSX2IP, ST18, STAC, STAC3, STARD8, STING1, STXBP5L, SUN1, SYCP2, SYN3, TACC2, TACR1,
TANC1, TAPBP, TBC1D3P2, TBX15, TBX4, TCF20, TCOF1, TDRD9, TEKT2, TENM1, TET1, TFB2M, TG, TGM1, TIAM2, TLK2, TMEM201, TMEM213, TNFRSF21, TNIP1, TNIP3, TNS4, TOP2B, TOPBP1, TOR1A,
TP53, TPR, TRANK1, TRAPPC8, TRAPPC9, TRIAP1, TRIM55, TRIOBP, TRMU, TRPM8, TRPV4, TTC21B, TTLL12, TTLL6, TVP23C, UBC, UBOX5, UGT1A4, ULK4, UNC80, URGCP, USP25, USP26, UVSSA, VWA5B1,
WDFY4, WDR18, WWC2, XIRP1, YBX1, ZBTB47, ZC3H14, ZFC3H1, ZFHX3, ZNF100, ZNF16, ZNF177, ZNF213, ZNF223, ZNF28, ZNF420, ZNF426, ZNF432, ZNF470, ZNF512, ZNF530, ZNF558, ZNF573, ZNF687, ZNF77,
ZNF790, ZNF837, ZNF92, ZNRF3, ZSWIM2, ZSWIM4
